Organism: Rattus norvegicus
Source: PTMsigDB
Category: kinase substrate sites curated by PhosphoSitePlus

Substrates and sites (4):
- Bad (BCL2-associated agonist of cell death): S137
- Gsk3b (glycogen synthase kinase 3 beta): S9
- Rps6 (ribosomal protein S6): S235; S240; S236; S244
- Srebf1 (sterol regulatory element binding transcription factor 1): S419; S418; S422

Kinase: p70S6K/Rps6kb1
